Short sternum
Homo sapiens, DisGeNET, all sources

UMLS: C0575497
Class: Finding

Score 0.1 to 0.3 (9):
BUB1B, NFIX, PCGF2, RBM10, NOG, NIPBL, SETBP1, ARID1B, TMEM231
